histone H3K23 ubiquitin ligase activity
Mus musculus, Gene Ontology annotations

Catalysis of the transfer of a ubiquitin molecule to histone 3 at the lysine-23 residue.

Identifier: GO:0140234
Parent terms: is a histone H3 ubiquitin ligase activity
Aspect: molecular function
Evidence codes: IDA direct assay; IEA electronic annotation; ISO sequence orthology; ISS sequence or structural similarity

Genes annotated directly (2):
- Hltf (helicase-like transcription factor): enables, ISS; IEA; ISO
- Uhrf1 (ubiquitin-like, containing PHD and RING finger domains, 1): enables, IDA (part of protein localization to chromatin) PMID:29053958; ISS; IEA; ISO
